HEMADO
Homo sapiens, DGIdb

Targets (4):
- ADORA3 (adenosine A3 receptor): agonist; GuideToPharmacology
- ADORA1 (adenosine A1 receptor): agonist; GuideToPharmacology
- ADORA2A (adenosine A2a receptor): agonist; GuideToPharmacology
- ADORA2B (adenosine A2b receptor): agonist; GuideToPharmacology
